# NEUROG1 (neurogenin 1)

Organism: Homo sapiens
Source: ChEA3 tissue library, endocrine glands
Content: genes co-expressed with the factor in samples of this tissue

Co-expressed genes (300):
KRTAP20-1, SGO1P2, GUSBP12, APOOP2, RP1-249C1.1, RP11-25D10.1, RP5-937E21.1, RP11-589F4.2, TBC1D3P7, OR5BL1P, RP13-177J6.3, VN1R31P, RP6-166C19.14, RP1-169P22.2, OR5AC1, RFC5P1, NEK4P3, RP11-2L13.1, OR4K4P, OR52A5, RP11-846F4.14, RP11-62L10.1, RP3-347M6.3, RP11-48L13.1, RP11-123G9.1,
RP11-432M8.1, BMI1P1, RP11-793L10.1, RPSAP37, OR11G1P, STMN1P2, RP11-813N20.2, SRSF1P1, IFNA17, OR10D4P, ACTR6P1, RP11-64C12.9, AC018880.1, NKX1-1, CTD-2057J6.1, AC016696.1, RP11-21G20.4, AC003045.1, CTD-2007F2.1, BSPH1, SMC4P1, OR4K17, PHB1P14, HMGN2P34, KRTAP4-3,
KRTAP9-1, OR10J8P, RP11-702F3.2, AC004074.4, HLFP1, OR9K1P, CYCSP35, CH17-53B9.4, RP11-408E5.6, RP11-344G13.2, SIGLEC27P, CTC-280C13.1, RP11-241I20.4, BMS1P19, OR5D15P, B4GALNT2P1, OR4A7P, UBL5P3, USP9YP26, RP11-829H16.1, TRIM60P9Y, RP11-317G22.2, ABC12-47043100G14.2, ABC8-43014700C16.1, ABHD17AP7,
AC005042.1, AC005626.3, AC005794.1, AC006070.12, AC006133.3, AC006160.8, AC006328.1, AC006335.10, AC006335.6, AC006366.3, AC006390.4, AC006445.1, AC006499.9, AC006989.2, AC007115.3, AC007322.1, AC007322.5, AC007322.7, AC007742.3, AC007967.2, AC007967.4, AC008622.1, AC008641.1, AC008834.2, AC009121.1,
LINC03052, AC009491.2, AC009892.2, AC009947.2, AC009963.4, AC009969.1, AC010086.5, AC010141.6, AC010141.8, AC010154.2, AC010492.4, AC010518.2, AC010518.3, AC011380.1, AC012005.2, AC012306.2, AC012363.1, AC015818.6, AC016734.1, AC017019.1, AC018902.1, AC022210.1, AC026449.1, AC055866.1, AC063956.1,
AC063956.2, AC069499.1, AC073130.2, AC078974.2, AC087499.8, AC087651.1, AC087651.2, AC091304.1, AC092601.1, AC092628.3, AC097463.2, AC098784.1, AC103563.6, AC104581.1, AC105009.1, AC114755.2, AC126407.1, AC127391.3, AC133104.2, AC137675.1, AF196972.10, AF228730.5, AF254982.2, AL049872.1, AL133475.1,
AL135842.1, AL138751.1, AL158839.1, AL162426.1, AL353997.11, AL356135.1, AL645922.1, AP000457.2, AP000567.27, AP001506.1, AP001888.1, AP006294.2, BPY2, BPY2B, BPY2C, BPY2DP, BTG4P1, BX682235.1, CCND3P2, CDRT15P2, CDY10P, CDY15P, CDY17P, CDY18P, CDY19P,
CDY1B, CDY20P, CDY22P, CDY2B, CDY3P, CDY5P, CDY8P, CDY9P, CH17-184J24.2, CH17-184J24.3, CH17-184J24.4, CH17-184J24.5, CH17-220P3.1, CH17-220P3.2, CH17-220P3.3, CH17-223I5.10, CH17-223I5.7, COL11A2P1, COX5BP8, CR753845.1, CR759815.1, CR847794.1, CRIP1P1, CRYGGP, CST12P,
CST2P1, CST9LP1, CT476828.1, CT476828.10, CT476828.12, CT476828.13, CT476828.14, CT476828.15, CT476828.16, CT476828.17, CT476828.18, CT476828.19, CT476828.2, CT476828.23, CT476828.24, CT476828.25, CT476828.3, CT476828.4, CT476828.6, CT476828.7, CT476828.8, CT476828.9, CT47A10, CT47A2, CT47A3,
CT47A4, CT47A5, CT47A8, CT47A9, CTB-23I7.2, CTC-258N23.3, CTC-394G3.2, CTC-550B14.10, CTD-2031P19.4, CTD-2054H24.1, CTD-2057D4.2, CTD-2060F24.1, CTD-2132H18.3, CTD-2194M22.1, CTD-2230M5.1, CTD-2331H12.9, CTD-2358C21.2, CTD-2538G9.3, CTD-2616J11.15, CTD-3073N11.7, CTD-3216D2.4, CYCSP12, CYCSP42, CYCSP46, CYP2C56P,
CYP3A137P, CYP3A54P, DASS-23B5.2, DEFB104A, DEFB104B, DEFB105B, DEFB106B, DEFB113, DEFB114, DLGAP5P1, DNAJC19P2, DNAJC19P3, DUX4L1, DUX4L2, DUX4L3, DBET, DUX4L5, DUX4L6, FGFR1OP2P1, FKBP4P8, GAPDHP17, GEMIN2P1, GNG5P1, GPM6BP1, GPM6BP2,
GS1-309P15.3, GS1-388B5.6, GS1-388B5.8, GU182338.2, GU182339.6, GU182343.5, GU182352.6, GU182353.5, GU182354.3, GU182354.5, GU182355.5, GU182357.5, GU182358.3, GU182360.3, HCG19P, HIGD1AP15, HLA-DQB3, HLA-N, HMGA1P6, HMGB1P22, HPRT1P3, HSFY5P, HSFY6P, HSFY7P, HSFY8P
